GO term: double-stranded DNA binding
Species: Candida parapsilosis CDC317
Database: Gene Ontology annotations
Description: Binding to double-stranded DNA.
Identifier: GO:0003690
Synonyms: dsDNA binding
Parent terms: is a DNA binding
Child terms with annotated genes: double-stranded telomeric DNA binding (1); mismatched DNA binding (8); ATP-dependent topological DNA co-entrapment activity (2); sequence-specific double-stranded DNA binding (13)
Aspect: molecular function
Evidence codes: IDA direct assay; IEA electronic annotation

Genes annotated directly (4):
- CPAR2_600670 (uncharacterized protein): enables, IEA
- CPAR2_802060 (uncharacterized protein): enables, IEA
- MGM101 (Mgm101p): enables, IDA PMID:26743001
- YBL053 (Ybl053p): enables, IEA

Genes annotated directly: contributes to, IEA (6):
YCS4, YCG1, MCD1, BRN1, SMC3, SMC4

Further genes annotated to more specific terms (22):
- CPAR2_202220 (mismatch repair ATPase)
- CPAR2_400480 (transcription factor TFIIIC subunit)
- POL5 (DNA-directed DNA polymerase)
- MCM1 (transcription factor)
- SWI4 (SBF complex DNA-binding subunit)
- RPO41 (DNA-directed RNA polymerase)
- TBP1 (TATA-binding protein)
- SMC1 (cohesin subunit)
- CPAR2_400330 (MutS family protein)
- MLH1 (mismatch repair ATPase)
- CPAR2_800790 (MutS family protein)
- CPAR2_803330 (transcription factor TFIIIC subunit)
- MSH6 (mismatch repair ATPase)
- MSH2 (mismatch repair ATPase)
- BRF1 (transcription factor TFIIIB subunit)
- TBF1 (Tbf1p)
- POL1 (DNA-directed DNA polymerase alpha catalytic subunit)
- PMS1 (ATP-binding mismatch repair protein)
- SKN7 (kinase-regulated stress-responsive transcription factor)
- SWI6 (transcriptional regulator)
- CPAR2_404980 (uncharacterized protein)
- CAP1 (DNA-binding transcription factor)
